Organism: Homo sapiens
Source: miEAA, GO Annotations indirect mature

microRNAs (1691):
hsa-let-7a-2-3p, hsa-let-7a-3p, hsa-let-7a-5p, hsa-let-7b-3p, hsa-let-7b-5p, hsa-let-7c-5p, hsa-let-7d-5p, hsa-let-7e-5p, hsa-let-7f-1-3p, hsa-let-7f-2-3p, hsa-let-7f-5p, hsa-let-7g-3p, hsa-let-7g-5p, hsa-let-7i-5p, hsa-miR-1-3p, hsa-miR-1-5p, hsa-miR-100-5p, hsa-miR-101-3p, hsa-miR-101-5p, hsa-miR-103a-2-5p, hsa-miR-103a-3p, hsa-miR-103b, hsa-miR-105-5p, hsa-miR-106a-5p, hsa-miR-106b-3p,
hsa-miR-106b-5p, hsa-miR-107, hsa-miR-10a-3p, hsa-miR-10a-5p, hsa-miR-10b-5p, hsa-miR-1178-5p, hsa-miR-1180-3p, hsa-miR-1182, hsa-miR-1183, hsa-miR-1184, hsa-miR-1185-1-3p, hsa-miR-1185-2-3p, hsa-miR-1185-5p, hsa-miR-1197, hsa-miR-1199-5p, hsa-miR-1200, hsa-miR-1203, hsa-miR-1207-3p, hsa-miR-1207-5p, hsa-miR-1208, hsa-miR-122-5p, hsa-miR-1224-3p, hsa-miR-1225-3p, hsa-miR-1225-5p, hsa-miR-1226-3p,
hsa-miR-1226-5p, hsa-miR-1227-3p, hsa-miR-1228-3p, hsa-miR-1228-5p, hsa-miR-1229-3p, hsa-miR-1229-5p, hsa-miR-122b-5p, hsa-miR-1233-3p, hsa-miR-1233-5p, hsa-miR-1234-3p, hsa-miR-1236-3p, hsa-miR-1237-3p, hsa-miR-1237-5p, hsa-miR-1238-3p, hsa-miR-1238-5p, hsa-miR-124-3p, hsa-miR-1245a, hsa-miR-1245b-3p, hsa-miR-1245b-5p, hsa-miR-1246, hsa-miR-1247-3p, hsa-miR-1248, hsa-miR-1249-5p, hsa-miR-1250-3p, hsa-miR-1251-3p,
hsa-miR-1252-3p, hsa-miR-1252-5p, hsa-miR-1253, hsa-miR-1255b-2-3p, hsa-miR-1256, hsa-miR-1257, hsa-miR-1258, hsa-miR-125a-3p, hsa-miR-125a-5p, hsa-miR-125b-1-3p, hsa-miR-125b-2-3p, hsa-miR-125b-5p, hsa-miR-126-3p, hsa-miR-126-5p, hsa-miR-1260a, hsa-miR-1260b, hsa-miR-1261, hsa-miR-1262, hsa-miR-1264, hsa-miR-1265, hsa-miR-1266-3p, hsa-miR-1267, hsa-miR-127-3p, hsa-miR-127-5p, hsa-miR-1270,
hsa-miR-1271-5p, hsa-miR-1272, hsa-miR-1273h-3p, hsa-miR-1273h-5p, hsa-miR-1275, hsa-miR-1276, hsa-miR-1277-5p, hsa-miR-1278, hsa-miR-128-1-5p, hsa-miR-128-2-5p, hsa-miR-128-3p, hsa-miR-1281, hsa-miR-1283, hsa-miR-1284, hsa-miR-1285-3p, hsa-miR-1285-5p, hsa-miR-1286, hsa-miR-1287-5p, hsa-miR-1288-5p, hsa-miR-129-1-3p, hsa-miR-129-5p, hsa-miR-1290, hsa-miR-1291, hsa-miR-1292-3p, hsa-miR-1294,
hsa-miR-1295b-3p, hsa-miR-1296-3p, hsa-miR-1297, hsa-miR-1298-5p, hsa-miR-1301-3p, hsa-miR-1302, hsa-miR-1303, hsa-miR-1304-3p, hsa-miR-1304-5p, hsa-miR-1305, hsa-miR-1306-3p, hsa-miR-1306-5p, hsa-miR-1307-3p, hsa-miR-130a-3p, hsa-miR-130b-3p, hsa-miR-130b-5p, hsa-miR-132-3p, hsa-miR-1321, hsa-miR-1323, hsa-miR-1324, hsa-miR-133a-3p, hsa-miR-133b, hsa-miR-134-5p, hsa-miR-1343-3p, hsa-miR-1343-5p,
hsa-miR-135a-3p, hsa-miR-135a-5p, hsa-miR-135b-3p, hsa-miR-136-3p, hsa-miR-136-5p, hsa-miR-137-3p, hsa-miR-138-1-3p, hsa-miR-138-2-3p, hsa-miR-138-5p, hsa-miR-139-3p, hsa-miR-139-5p, hsa-miR-140-3p, hsa-miR-140-5p, hsa-miR-141-3p, hsa-miR-141-5p, hsa-miR-142-3p, hsa-miR-142-5p, hsa-miR-143-3p, hsa-miR-143-5p, hsa-miR-144-3p, hsa-miR-145-5p, hsa-miR-1468-3p, hsa-miR-146a-5p, hsa-miR-1470, hsa-miR-147a,
hsa-miR-147b-3p, hsa-miR-148a-3p, hsa-miR-148a-5p, hsa-miR-148b-3p, hsa-miR-149-3p, hsa-miR-149-5p, hsa-miR-150-5p, hsa-miR-151a-3p, hsa-miR-151a-5p, hsa-miR-151b, hsa-miR-152-3p, hsa-miR-153-3p, hsa-miR-153-5p, hsa-miR-1538, hsa-miR-155-3p, hsa-miR-155-5p, hsa-miR-15a-3p, hsa-miR-15a-5p, hsa-miR-15b-5p, hsa-miR-16-1-3p, hsa-miR-16-2-3p, hsa-miR-16-5p, hsa-miR-17-3p, hsa-miR-17-5p, hsa-miR-181a-5p,
hsa-miR-181b-5p, hsa-miR-181c-5p, hsa-miR-181d-5p, hsa-miR-182-5p, hsa-miR-1825, hsa-miR-1827, hsa-miR-183-3p, hsa-miR-183-5p, hsa-miR-184, hsa-miR-185-3p, hsa-miR-185-5p, hsa-miR-186-3p, hsa-miR-186-5p, hsa-miR-187-5p, hsa-miR-188-3p, hsa-miR-188-5p, hsa-miR-18a-3p, hsa-miR-18a-5p, hsa-miR-18b-5p, hsa-miR-1908-5p, hsa-miR-1909-3p, hsa-miR-1909-5p, hsa-miR-190a-3p, hsa-miR-190a-5p, hsa-miR-190b-5p,
hsa-miR-1910-3p, hsa-miR-1911-3p, hsa-miR-1913, hsa-miR-1914-3p, hsa-miR-1915-3p, hsa-miR-192-3p, hsa-miR-192-5p, hsa-miR-193a-3p, hsa-miR-193a-5p, hsa-miR-193b-3p, hsa-miR-193b-5p, hsa-miR-194-3p, hsa-miR-194-5p, hsa-miR-195-3p, hsa-miR-195-5p, hsa-miR-196a-3p, hsa-miR-196a-5p, hsa-miR-196b-5p, hsa-miR-197-3p, hsa-miR-197-5p, hsa-miR-1972, hsa-miR-1976, hsa-miR-198, hsa-miR-199a-3p, hsa-miR-199a-5p,
hsa-miR-199b-5p, hsa-miR-19a-3p, hsa-miR-19a-5p, hsa-miR-19b-1-5p, hsa-miR-19b-2-5p, hsa-miR-19b-3p, hsa-miR-200a-3p, hsa-miR-200b-3p, hsa-miR-200c-3p, hsa-miR-200c-5p, hsa-miR-202-3p, hsa-miR-202-5p, hsa-miR-203a-3p, hsa-miR-203a-5p, hsa-miR-203b-3p, hsa-miR-203b-5p, hsa-miR-204-3p, hsa-miR-204-5p, hsa-miR-205-3p, hsa-miR-205-5p, hsa-miR-2052, hsa-miR-206, hsa-miR-208a-3p, hsa-miR-208a-5p, hsa-miR-208b-3p,
hsa-miR-208b-5p, hsa-miR-20a-3p, hsa-miR-20a-5p, hsa-miR-20b-3p, hsa-miR-20b-5p, hsa-miR-21-5p, hsa-miR-210-3p, hsa-miR-211-3p, hsa-miR-211-5p, hsa-miR-2110, hsa-miR-2113, hsa-miR-2115-3p, hsa-miR-2115-5p, hsa-miR-212-3p, hsa-miR-212-5p, hsa-miR-214-3p, hsa-miR-214-5p, hsa-miR-215-3p, hsa-miR-215-5p, hsa-miR-216a-3p, hsa-miR-216a-5p, hsa-miR-216b-3p, hsa-miR-216b-5p, hsa-miR-217-5p, hsa-miR-218-5p,
hsa-miR-219a-1-3p, hsa-miR-219a-2-3p, hsa-miR-219b-3p, hsa-miR-219b-5p, hsa-miR-22-3p, hsa-miR-221-3p, hsa-miR-221-5p, hsa-miR-222-3p, hsa-miR-222-5p, hsa-miR-223-3p, hsa-miR-223-5p, hsa-miR-224-3p, hsa-miR-224-5p, hsa-miR-2276-3p, hsa-miR-2276-5p, hsa-miR-2277-3p, hsa-miR-2277-5p, hsa-miR-2278, hsa-miR-2355-3p, hsa-miR-2355-5p, hsa-miR-2392, hsa-miR-23a-3p, hsa-miR-23b-3p, hsa-miR-23b-5p, hsa-miR-24-2-5p,
hsa-miR-24-3p, hsa-miR-2467-3p, hsa-miR-2467-5p, hsa-miR-25-3p, hsa-miR-25-5p, hsa-miR-2681-5p, hsa-miR-2682-5p, hsa-miR-26a-1-3p, hsa-miR-26a-5p, hsa-miR-26b-3p, hsa-miR-26b-5p, hsa-miR-27a-3p, hsa-miR-27a-5p, hsa-miR-27b-3p, hsa-miR-296-3p, hsa-miR-296-5p, hsa-miR-297, hsa-miR-298, hsa-miR-299-5p, hsa-miR-29a-3p, hsa-miR-29b-1-5p, hsa-miR-29b-2-5p, hsa-miR-29b-3p, hsa-miR-29c-3p, hsa-miR-300,
hsa-miR-301a-3p, hsa-miR-301b-3p, hsa-miR-302a-3p, hsa-miR-302a-5p, hsa-miR-302b-3p, hsa-miR-302b-5p, hsa-miR-302c-3p, hsa-miR-302c-5p, hsa-miR-302d-3p, hsa-miR-302d-5p, hsa-miR-302e, hsa-miR-302f, hsa-miR-3064-3p, hsa-miR-3065-3p, hsa-miR-3065-5p, hsa-miR-3074-3p, hsa-miR-3074-5p, hsa-miR-30a-3p, hsa-miR-30a-5p, hsa-miR-30b-3p, hsa-miR-30b-5p, hsa-miR-30c-1-3p, hsa-miR-30c-2-3p, hsa-miR-30c-5p, hsa-miR-30d-3p,
hsa-miR-30d-5p, hsa-miR-30e-3p, hsa-miR-30e-5p, hsa-miR-31-3p, hsa-miR-31-5p, hsa-miR-3116, hsa-miR-3117-3p, hsa-miR-3118, hsa-miR-3119, hsa-miR-3120-3p, hsa-miR-3120-5p, hsa-miR-3121-3p, hsa-miR-3121-5p, hsa-miR-3122, hsa-miR-3124-3p, hsa-miR-3125, hsa-miR-3126-5p, hsa-miR-3127-3p, hsa-miR-3129-3p, hsa-miR-3130-3p, hsa-miR-3131, hsa-miR-3132, hsa-miR-3133, hsa-miR-3134, hsa-miR-3135b,
hsa-miR-3136-5p, hsa-miR-3140-3p, hsa-miR-3140-5p, hsa-miR-3142, hsa-miR-3143, hsa-miR-3144-5p, hsa-miR-3145-3p, hsa-miR-3145-5p, hsa-miR-3147, hsa-miR-3148, hsa-miR-3149, hsa-miR-3150a-3p, hsa-miR-3150b-3p, hsa-miR-3151-3p, hsa-miR-3152-3p, hsa-miR-3152-5p, hsa-miR-3153, hsa-miR-3155a, hsa-miR-3155b, hsa-miR-3156-3p, hsa-miR-3156-5p, hsa-miR-3157-5p, hsa-miR-3158-5p, hsa-miR-3160-3p, hsa-miR-3160-5p,
hsa-miR-3161, hsa-miR-3162-3p, hsa-miR-3162-5p, hsa-miR-3163, hsa-miR-3166, hsa-miR-3167, hsa-miR-3169, hsa-miR-3170, hsa-miR-3173-3p, hsa-miR-3173-5p, hsa-miR-3175, hsa-miR-3178, hsa-miR-3179, hsa-miR-3183, hsa-miR-3184-3p, hsa-miR-3184-5p, hsa-miR-3185, hsa-miR-3187-3p, hsa-miR-3187-5p, hsa-miR-3188, hsa-miR-3189-5p, hsa-miR-3190-5p, hsa-miR-3191-3p, hsa-miR-3192-3p, hsa-miR-3192-5p,
hsa-miR-3194-3p, hsa-miR-3197, hsa-miR-3199, hsa-miR-32-3p, hsa-miR-32-5p, hsa-miR-3200-5p, hsa-miR-3201, hsa-miR-3202, hsa-miR-320a-3p, hsa-miR-320b, hsa-miR-320c, hsa-miR-320d, hsa-miR-320e, hsa-miR-323a-3p, hsa-miR-324-3p, hsa-miR-324-5p, hsa-miR-326, hsa-miR-328-3p, hsa-miR-329-3p, hsa-miR-329-5p, hsa-miR-330-3p, hsa-miR-330-5p, hsa-miR-331-3p, hsa-miR-331-5p, hsa-miR-335-3p,
hsa-miR-335-5p, hsa-miR-337-3p, hsa-miR-338-3p, hsa-miR-338-5p, hsa-miR-339-5p, hsa-miR-33a-3p, hsa-miR-33a-5p, hsa-miR-33b-3p, hsa-miR-33b-5p, hsa-miR-340-3p, hsa-miR-340-5p, hsa-miR-342-3p, hsa-miR-342-5p, hsa-miR-345-5p, hsa-miR-346, hsa-miR-34a-3p, hsa-miR-34a-5p, hsa-miR-34b-3p, hsa-miR-34b-5p, hsa-miR-34c-3p, hsa-miR-34c-5p, hsa-miR-3529-5p, hsa-miR-3605-3p, hsa-miR-3605-5p, hsa-miR-3606-3p,
hsa-miR-3609, hsa-miR-361-3p, hsa-miR-361-5p, hsa-miR-3611, hsa-miR-3612, hsa-miR-3613-3p, hsa-miR-3614-3p, hsa-miR-3614-5p, hsa-miR-3616-3p, hsa-miR-3617-5p, hsa-miR-3618, hsa-miR-3619-5p, hsa-miR-362-3p, hsa-miR-362-5p, hsa-miR-3620-3p, hsa-miR-3621, hsa-miR-3622a-3p, hsa-miR-3622b-3p, hsa-miR-3622b-5p, hsa-miR-363-3p, hsa-miR-3646, hsa-miR-3650, hsa-miR-3652, hsa-miR-3655, hsa-miR-3657,
hsa-miR-3658, hsa-miR-365a-3p, hsa-miR-365a-5p, hsa-miR-365b-3p, hsa-miR-365b-5p, hsa-miR-3662, hsa-miR-3663-5p, hsa-miR-3664-5p, hsa-miR-3665, hsa-miR-3666, hsa-miR-3667-3p, hsa-miR-367-3p, hsa-miR-367-5p, hsa-miR-3670, hsa-miR-3672, hsa-miR-3675-3p, hsa-miR-3675-5p, hsa-miR-3677-3p, hsa-miR-3678-3p, hsa-miR-3679-5p, hsa-miR-3680-3p, hsa-miR-3680-5p, hsa-miR-3681-3p, hsa-miR-3685, hsa-miR-3686,
hsa-miR-3688-3p, hsa-miR-3689a-3p, hsa-miR-3689b-3p, hsa-miR-3689c, hsa-miR-3689d, hsa-miR-369-3p, hsa-miR-3690, hsa-miR-3692-3p, hsa-miR-370-3p, hsa-miR-3713, hsa-miR-3714, hsa-miR-371a-3p, hsa-miR-371a-5p, hsa-miR-371b-3p, hsa-miR-371b-5p, hsa-miR-372-3p, hsa-miR-372-5p, hsa-miR-373-3p, hsa-miR-373-5p, hsa-miR-374a-3p, hsa-miR-374a-5p, hsa-miR-374b-3p, hsa-miR-374b-5p, hsa-miR-374c-5p, hsa-miR-375-3p,
hsa-miR-376a-3p, hsa-miR-376c-3p, hsa-miR-377-3p, hsa-miR-377-5p, hsa-miR-378a-3p, hsa-miR-378a-5p, hsa-miR-378j, hsa-miR-379-5p, hsa-miR-381-3p, hsa-miR-382-3p, hsa-miR-382-5p, hsa-miR-383-3p, hsa-miR-383-5p, hsa-miR-384, hsa-miR-3909, hsa-miR-3910, hsa-miR-3911, hsa-miR-3912-5p, hsa-miR-3913-3p, hsa-miR-3913-5p, hsa-miR-3916, hsa-miR-3919, hsa-miR-3924, hsa-miR-3925-3p, hsa-miR-3926,
hsa-miR-3927-3p, hsa-miR-3927-5p, hsa-miR-3928-3p, hsa-miR-3929, hsa-miR-3934-5p, hsa-miR-3936, hsa-miR-3937, hsa-miR-3938, hsa-miR-3940-3p, hsa-miR-3941, hsa-miR-3942-3p, hsa-miR-3943, hsa-miR-3944-5p, hsa-miR-3973, hsa-miR-3975, hsa-miR-3976, hsa-miR-3977, hsa-miR-3978, hsa-miR-409-3p, hsa-miR-410-3p, hsa-miR-411-5p, hsa-miR-421, hsa-miR-423-3p, hsa-miR-423-5p, hsa-miR-424-5p,
hsa-miR-425-3p, hsa-miR-425-5p, hsa-miR-4251, hsa-miR-4252, hsa-miR-4254, hsa-miR-4255, hsa-miR-4257, hsa-miR-4258, hsa-miR-4260, hsa-miR-4261, hsa-miR-4262, hsa-miR-4263, hsa-miR-4265, hsa-miR-4267, hsa-miR-4269, hsa-miR-4270, hsa-miR-4271, hsa-miR-4272, hsa-miR-4276, hsa-miR-4277, hsa-miR-4278, hsa-miR-4279, hsa-miR-4280, hsa-miR-4281, hsa-miR-4282,
hsa-miR-4283, hsa-miR-4284, hsa-miR-4286, hsa-miR-4287, hsa-miR-4289, hsa-miR-429, hsa-miR-4290, hsa-miR-4292, hsa-miR-4293, hsa-miR-4294, hsa-miR-4295, hsa-miR-4296, hsa-miR-4297, hsa-miR-4298, hsa-miR-4300, hsa-miR-4301, hsa-miR-4302, hsa-miR-4303, hsa-miR-4306, hsa-miR-4307, hsa-miR-4308, hsa-miR-431-5p, hsa-miR-4310, hsa-miR-4311, hsa-miR-4312,
hsa-miR-4313, hsa-miR-4314, hsa-miR-4316, hsa-miR-4318, hsa-miR-4319, hsa-miR-432-5p, hsa-miR-4320, hsa-miR-4322, hsa-miR-4323, hsa-miR-4324, hsa-miR-4325, hsa-miR-4327, hsa-miR-4328, hsa-miR-4329, hsa-miR-4418, hsa-miR-4421, hsa-miR-4422, hsa-miR-4423-3p, hsa-miR-4423-5p, hsa-miR-4425, hsa-miR-4427, hsa-miR-4428, hsa-miR-4429, hsa-miR-4430, hsa-miR-4433a-3p,
hsa-miR-4433b-3p, hsa-miR-4434, hsa-miR-4435, hsa-miR-4436a, hsa-miR-4436b-3p, hsa-miR-4438, hsa-miR-4439, hsa-miR-4441, hsa-miR-4442, hsa-miR-4443, hsa-miR-4445-3p, hsa-miR-4446-3p, hsa-miR-4446-5p, hsa-miR-4447, hsa-miR-4448, hsa-miR-4450, hsa-miR-4451, hsa-miR-4452, hsa-miR-4454, hsa-miR-4455, hsa-miR-4457, hsa-miR-4458, hsa-miR-4460, hsa-miR-4463, hsa-miR-4464,
hsa-miR-4465, hsa-miR-4466, hsa-miR-4467, hsa-miR-4468, hsa-miR-4470, hsa-miR-4472, hsa-miR-4476, hsa-miR-4477a, hsa-miR-4477b, hsa-miR-4478, hsa-miR-448, hsa-miR-4480, hsa-miR-4481, hsa-miR-4485-5p, hsa-miR-4487, hsa-miR-4488, hsa-miR-4493, hsa-miR-4495, hsa-miR-4496, hsa-miR-4499, hsa-miR-449a, hsa-miR-449b-3p, hsa-miR-449b-5p, hsa-miR-449c-5p, hsa-miR-4500,
hsa-miR-4504, hsa-miR-4505, hsa-miR-4506, hsa-miR-450a-1-3p, hsa-miR-450a-2-3p, hsa-miR-450b-3p, hsa-miR-450b-5p, hsa-miR-4510, hsa-miR-4512, hsa-miR-4513, hsa-miR-4514, hsa-miR-4516, hsa-miR-4517, hsa-miR-4519, hsa-miR-451a, hsa-miR-451b, hsa-miR-452-3p, hsa-miR-452-5p, hsa-miR-4521, hsa-miR-4524a-3p, hsa-miR-4524a-5p, hsa-miR-4524b-3p, hsa-miR-4524b-5p, hsa-miR-4525, hsa-miR-4529-5p,
hsa-miR-4530, hsa-miR-4531, hsa-miR-4533, hsa-miR-4534, hsa-miR-4537, hsa-miR-4539, hsa-miR-454-3p, hsa-miR-455-3p, hsa-miR-455-5p, hsa-miR-4632-5p, hsa-miR-4635, hsa-miR-4637, hsa-miR-4638-5p, hsa-miR-4639-3p, hsa-miR-4641, hsa-miR-4642, hsa-miR-4643, hsa-miR-4644, hsa-miR-4645-3p, hsa-miR-4645-5p, hsa-miR-4646-3p, hsa-miR-4646-5p, hsa-miR-4649-3p, hsa-miR-4649-5p, hsa-miR-4651,
hsa-miR-4652-3p, hsa-miR-4652-5p, hsa-miR-4655-3p, hsa-miR-4658, hsa-miR-4659a-3p, hsa-miR-4659a-5p, hsa-miR-4659b-3p, hsa-miR-4659b-5p, hsa-miR-466, hsa-miR-4660, hsa-miR-4662a-3p, hsa-miR-4662a-5p, hsa-miR-4664-5p, hsa-miR-4665-5p, hsa-miR-4666a-3p, hsa-miR-4666a-5p, hsa-miR-4667-3p, hsa-miR-4667-5p, hsa-miR-4668-3p, hsa-miR-4668-5p, hsa-miR-4669, hsa-miR-4672, hsa-miR-4673, hsa-miR-4675, hsa-miR-4676-3p,
hsa-miR-4676-5p, hsa-miR-4677-3p, hsa-miR-4678, hsa-miR-4680-3p, hsa-miR-4680-5p, hsa-miR-4681, hsa-miR-4684-5p, hsa-miR-4685-3p, hsa-miR-4685-5p, hsa-miR-4686, hsa-miR-4687-3p, hsa-miR-4689, hsa-miR-4690-3p, hsa-miR-4691-3p, hsa-miR-4691-5p, hsa-miR-4692, hsa-miR-4693-3p, hsa-miR-4693-5p, hsa-miR-4694-3p, hsa-miR-4695-3p, hsa-miR-4695-5p, hsa-miR-4696, hsa-miR-4697-5p, hsa-miR-4698, hsa-miR-4699-3p,
hsa-miR-4699-5p, hsa-miR-4700-3p, hsa-miR-4700-5p, hsa-miR-4701-3p, hsa-miR-4701-5p, hsa-miR-4704-5p, hsa-miR-4705, hsa-miR-4706, hsa-miR-4707-3p, hsa-miR-4707-5p, hsa-miR-4708-3p, hsa-miR-4709-3p, hsa-miR-4709-5p, hsa-miR-4710, hsa-miR-4711-3p, hsa-miR-4714-3p, hsa-miR-4715-3p, hsa-miR-4716-3p, hsa-miR-4716-5p, hsa-miR-4717-3p, hsa-miR-4717-5p, hsa-miR-4719, hsa-miR-4720-3p, hsa-miR-4721, hsa-miR-4722-3p,
hsa-miR-4722-5p, hsa-miR-4723-3p, hsa-miR-4723-5p, hsa-miR-4725-3p, hsa-miR-4725-5p, hsa-miR-4726-3p, hsa-miR-4727-3p, hsa-miR-4728-3p, hsa-miR-4728-5p, hsa-miR-4729, hsa-miR-4731-5p, hsa-miR-4732-5p, hsa-miR-4733-3p, hsa-miR-4733-5p, hsa-miR-4735-3p, hsa-miR-4736, hsa-miR-4739, hsa-miR-4740-3p, hsa-miR-4741, hsa-miR-4742-5p, hsa-miR-4743-3p, hsa-miR-4744, hsa-miR-4745-3p, hsa-miR-4745-5p, hsa-miR-4746-3p,
hsa-miR-4747-5p, hsa-miR-4748, hsa-miR-4749-3p, hsa-miR-4749-5p, hsa-miR-4753-3p, hsa-miR-4753-5p, hsa-miR-4755-3p, hsa-miR-4755-5p, hsa-miR-4756-3p, hsa-miR-4756-5p, hsa-miR-4757-5p, hsa-miR-4758-3p, hsa-miR-4758-5p, hsa-miR-4759, hsa-miR-4760-3p, hsa-miR-4760-5p, hsa-miR-4761-5p, hsa-miR-4762-3p, hsa-miR-4763-3p, hsa-miR-4764-5p, hsa-miR-4768-3p, hsa-miR-4772-3p, hsa-miR-4773, hsa-miR-4774-3p, hsa-miR-4775,
hsa-miR-4776-3p, hsa-miR-4778-3p, hsa-miR-4778-5p, hsa-miR-4779, hsa-miR-4780, hsa-miR-4781-3p, hsa-miR-4782-5p, hsa-miR-4784, hsa-miR-4786-3p, hsa-miR-4786-5p, hsa-miR-4789-3p, hsa-miR-4789-5p, hsa-miR-4790-3p, hsa-miR-4791, hsa-miR-4793-3p, hsa-miR-4794, hsa-miR-4795-3p, hsa-miR-4795-5p, hsa-miR-4796-3p, hsa-miR-4797-5p, hsa-miR-4798-3p, hsa-miR-4802-3p, hsa-miR-4803, hsa-miR-483-3p, hsa-miR-483-5p,
hsa-miR-484, hsa-miR-485-3p, hsa-miR-485-5p, hsa-miR-486-3p, hsa-miR-486-5p, hsa-miR-488-3p, hsa-miR-488-5p, hsa-miR-489-3p, hsa-miR-490-3p, hsa-miR-491-5p, hsa-miR-493-3p, hsa-miR-494-3p, hsa-miR-495-3p, hsa-miR-496, hsa-miR-497-5p, hsa-miR-498-5p, hsa-miR-499a-5p, hsa-miR-5000-3p, hsa-miR-5001-3p, hsa-miR-5002-3p, hsa-miR-5003-3p, hsa-miR-5004-3p, hsa-miR-5004-5p, hsa-miR-5006-3p, hsa-miR-5007-5p,
hsa-miR-5008-5p, hsa-miR-5009-3p, hsa-miR-500a-3p, hsa-miR-500b-3p, hsa-miR-500b-5p, hsa-miR-501-3p, hsa-miR-501-5p, hsa-miR-5010-3p, hsa-miR-5010-5p, hsa-miR-5011-5p, hsa-miR-502-3p, hsa-miR-502-5p, hsa-miR-503-3p, hsa-miR-503-5p, hsa-miR-504-3p, hsa-miR-504-5p, hsa-miR-505-3p, hsa-miR-505-5p, hsa-miR-506-3p, hsa-miR-506-5p, hsa-miR-507, hsa-miR-508-5p, hsa-miR-5087, hsa-miR-5088-3p, hsa-miR-5089-5p,
hsa-miR-509-3-5p, hsa-miR-509-5p, hsa-miR-5093, hsa-miR-5094, hsa-miR-510-5p, hsa-miR-511-3p, hsa-miR-511-5p, hsa-miR-512-3p, hsa-miR-512-5p, hsa-miR-513a-3p, hsa-miR-513a-5p, hsa-miR-513b-5p, hsa-miR-513c-3p, hsa-miR-513c-5p, hsa-miR-514a-3p, hsa-miR-514b-3p, hsa-miR-514b-5p, hsa-miR-515-3p, hsa-miR-515-5p, hsa-miR-516a-3p, hsa-miR-516b-3p, hsa-miR-5186, hsa-miR-5187-3p, hsa-miR-5187-5p, hsa-miR-5189-5p,
hsa-miR-518a-5p, hsa-miR-518c-5p, hsa-miR-5190, hsa-miR-5191, hsa-miR-5192, hsa-miR-5193, hsa-miR-5194, hsa-miR-5196-5p, hsa-miR-5197-3p, hsa-miR-5197-5p, hsa-miR-519a-3p, hsa-miR-519b-3p, hsa-miR-519c-3p, hsa-miR-519d-3p, hsa-miR-519d-5p, hsa-miR-519e-3p, hsa-miR-519e-5p, hsa-miR-520a-3p, hsa-miR-520a-5p, hsa-miR-520b-3p, hsa-miR-520c-3p, hsa-miR-520d-3p, hsa-miR-520d-5p, hsa-miR-520e-3p, hsa-miR-520f-3p,
hsa-miR-520f-5p, hsa-miR-520g-3p, hsa-miR-520h, hsa-miR-524-5p, hsa-miR-525-5p, hsa-miR-526b-3p, hsa-miR-526b-5p, hsa-miR-527, hsa-miR-532-5p, hsa-miR-539-3p, hsa-miR-539-5p, hsa-miR-541-3p, hsa-miR-542-3p, hsa-miR-543, hsa-miR-544a, hsa-miR-544b, hsa-miR-545-5p, hsa-miR-548a-3p, hsa-miR-548a-5p, hsa-miR-548aa, hsa-miR-548ab, hsa-miR-548ac, hsa-miR-548ad-5p, hsa-miR-548ae-3p, hsa-miR-548ae-5p,
hsa-miR-548ag, hsa-miR-548ah-3p, hsa-miR-548ah-5p, hsa-miR-548ai, hsa-miR-548aj-3p, hsa-miR-548aj-5p, hsa-miR-548ak, hsa-miR-548al, hsa-miR-548am-3p, hsa-miR-548am-5p, hsa-miR-548ao-3p, hsa-miR-548ap-3p, hsa-miR-548ap-5p, hsa-miR-548aq-3p, hsa-miR-548aq-5p, hsa-miR-548ar-3p, hsa-miR-548ar-5p, hsa-miR-548as-3p, hsa-miR-548as-5p, hsa-miR-548at-3p, hsa-miR-548au-5p, hsa-miR-548aw, hsa-miR-548ay-3p, hsa-miR-548ay-5p, hsa-miR-548az-3p,
hsa-miR-548az-5p, hsa-miR-548b-3p, hsa-miR-548b-5p, hsa-miR-548ba, hsa-miR-548bb-3p, hsa-miR-548bb-5p, hsa-miR-548c-3p, hsa-miR-548c-5p, hsa-miR-548d-3p, hsa-miR-548d-5p, hsa-miR-548e-3p, hsa-miR-548e-5p, hsa-miR-548f-3p, hsa-miR-548f-5p, hsa-miR-548g-3p, hsa-miR-548g-5p, hsa-miR-548h-3p, hsa-miR-548h-5p, hsa-miR-548i, hsa-miR-548j-3p, hsa-miR-548j-5p, hsa-miR-548l, hsa-miR-548m, hsa-miR-548n, hsa-miR-548o-3p,
hsa-miR-548o-5p, hsa-miR-548p, hsa-miR-548q, hsa-miR-548s, hsa-miR-548t-3p, hsa-miR-548t-5p, hsa-miR-548u, hsa-miR-548v, hsa-miR-548w, hsa-miR-548x-3p, hsa-miR-548x-5p, hsa-miR-548y, hsa-miR-548z, hsa-miR-550a-3p, hsa-miR-550b-2-5p, hsa-miR-551b-5p, hsa-miR-552-3p, hsa-miR-552-5p, hsa-miR-555, hsa-miR-556-5p, hsa-miR-557, hsa-miR-5571-5p, hsa-miR-5572, hsa-miR-558, hsa-miR-5580-3p,
hsa-miR-5581-3p, hsa-miR-5581-5p, hsa-miR-5582-3p, hsa-miR-5582-5p, hsa-miR-5583-3p, hsa-miR-5583-5p, hsa-miR-5584-3p, hsa-miR-5584-5p, hsa-miR-5586-3p, hsa-miR-5586-5p, hsa-miR-5587-3p, hsa-miR-5587-5p, hsa-miR-5589-3p, hsa-miR-5589-5p, hsa-miR-559, hsa-miR-5590-3p, hsa-miR-5590-5p, hsa-miR-5591-3p, hsa-miR-5591-5p, hsa-miR-561-3p, hsa-miR-561-5p, hsa-miR-562, hsa-miR-567, hsa-miR-5680, hsa-miR-5681a,
hsa-miR-5681b, hsa-miR-5682, hsa-miR-5683, hsa-miR-5685, hsa-miR-5688, hsa-miR-569, hsa-miR-5690, hsa-miR-5691, hsa-miR-5692a, hsa-miR-5692b, hsa-miR-5692c, hsa-miR-5693, hsa-miR-5694, hsa-miR-5695, hsa-miR-5696, hsa-miR-5697, hsa-miR-5698, hsa-miR-5699-3p, hsa-miR-5699-5p, hsa-miR-570-3p, hsa-miR-570-5p, hsa-miR-5700, hsa-miR-5701, hsa-miR-5703, hsa-miR-5704,
hsa-miR-5706, hsa-miR-571, hsa-miR-574-3p, hsa-miR-574-5p, hsa-miR-575, hsa-miR-576-5p, hsa-miR-577, hsa-miR-578, hsa-miR-5787, hsa-miR-579-3p, hsa-miR-580-3p, hsa-miR-580-5p, hsa-miR-582-3p, hsa-miR-582-5p, hsa-miR-583, hsa-miR-584-3p, hsa-miR-585-5p, hsa-miR-586, hsa-miR-587, hsa-miR-588, hsa-miR-589-3p, hsa-miR-589-5p, hsa-miR-590-3p, hsa-miR-590-5p, hsa-miR-592,
hsa-miR-593-3p, hsa-miR-595, hsa-miR-596, hsa-miR-597-3p, hsa-miR-597-5p, hsa-miR-599, hsa-miR-603, hsa-miR-605-3p, hsa-miR-605-5p, hsa-miR-606, hsa-miR-607, hsa-miR-6072, hsa-miR-6077, hsa-miR-6078, hsa-miR-608, hsa-miR-6081, hsa-miR-6083, hsa-miR-6086, hsa-miR-6089, hsa-miR-6090, hsa-miR-610, hsa-miR-611, hsa-miR-612, hsa-miR-6124, hsa-miR-6126,
hsa-miR-6127, hsa-miR-6128, hsa-miR-6129, hsa-miR-613, hsa-miR-6130, hsa-miR-6131, hsa-miR-6133, hsa-miR-6134, hsa-miR-615-3p, hsa-miR-615-5p, hsa-miR-616-3p, hsa-miR-616-5p, hsa-miR-6165, hsa-miR-618, hsa-miR-619-3p, hsa-miR-619-5p, hsa-miR-620, hsa-miR-622, hsa-miR-623, hsa-miR-624-3p, hsa-miR-625-5p, hsa-miR-627-3p, hsa-miR-627-5p, hsa-miR-629-3p, hsa-miR-630,
hsa-miR-633, hsa-miR-636, hsa-miR-637, hsa-miR-640, hsa-miR-641, hsa-miR-642a-5p, hsa-miR-644a, hsa-miR-646, hsa-miR-6499-3p, hsa-miR-650, hsa-miR-6500-3p, hsa-miR-6501-3p, hsa-miR-6501-5p, hsa-miR-6503-3p, hsa-miR-6504-3p, hsa-miR-6506-3p, hsa-miR-6506-5p, hsa-miR-6509-5p, hsa-miR-651-3p, hsa-miR-651-5p, hsa-miR-6511a-5p, hsa-miR-6511b-5p, hsa-miR-6512-3p, hsa-miR-6513-3p, hsa-miR-6513-5p,
hsa-miR-6514-3p, hsa-miR-6514-5p, hsa-miR-6515-3p, hsa-miR-6516-5p, hsa-miR-652-3p, hsa-miR-653-5p, hsa-miR-654-5p, hsa-miR-655-3p, hsa-miR-656-5p, hsa-miR-657, hsa-miR-659-3p, hsa-miR-660-3p, hsa-miR-660-5p, hsa-miR-661, hsa-miR-663a, hsa-miR-663b, hsa-miR-664a-5p, hsa-miR-664b-3p, hsa-miR-664b-5p, hsa-miR-665, hsa-miR-670-3p, hsa-miR-670-5p, hsa-miR-671-3p, hsa-miR-671-5p, hsa-miR-6715b-3p,
hsa-miR-6715b-5p, hsa-miR-6716-5p, hsa-miR-6718-5p, hsa-miR-6720-5p, hsa-miR-6721-5p, hsa-miR-6722-3p, hsa-miR-6722-5p, hsa-miR-6726-5p, hsa-miR-6727-3p, hsa-miR-6728-3p, hsa-miR-6728-5p, hsa-miR-6729-3p, hsa-miR-6729-5p, hsa-miR-6730-5p, hsa-miR-6731-5p, hsa-miR-6732-5p, hsa-miR-6733-5p, hsa-miR-6734-3p, hsa-miR-6734-5p, hsa-miR-6735-5p, hsa-miR-6736-3p, hsa-miR-6736-5p, hsa-miR-6737-5p, hsa-miR-6738-3p, hsa-miR-6738-5p,
hsa-miR-6739-5p, hsa-miR-6741-3p, hsa-miR-6741-5p, hsa-miR-6742-3p, hsa-miR-6744-3p, hsa-miR-6746-5p, hsa-miR-6747-3p, hsa-miR-6747-5p, hsa-miR-6748-3p, hsa-miR-6749-3p, hsa-miR-675-3p, hsa-miR-675-5p, hsa-miR-6750-3p, hsa-miR-6751-3p, hsa-miR-6751-5p, hsa-miR-6752-3p, hsa-miR-6752-5p, hsa-miR-6753-5p, hsa-miR-6754-5p, hsa-miR-6755-3p, hsa-miR-6756-3p, hsa-miR-6756-5p, hsa-miR-6757-3p, hsa-miR-6758-3p, hsa-miR-6758-5p,
hsa-miR-676-3p, hsa-miR-6760-3p, hsa-miR-6760-5p, hsa-miR-6761-5p, hsa-miR-6762-5p, hsa-miR-6763-3p, hsa-miR-6763-5p, hsa-miR-6764-5p, hsa-miR-6765-3p, hsa-miR-6765-5p, hsa-miR-6766-5p, hsa-miR-6768-3p, hsa-miR-6768-5p, hsa-miR-6769a-3p, hsa-miR-6769a-5p, hsa-miR-6769b-3p, hsa-miR-6769b-5p, hsa-miR-6770-3p, hsa-miR-6770-5p, hsa-miR-6771-3p, hsa-miR-6771-5p, hsa-miR-6773-3p, hsa-miR-6775-3p, hsa-miR-6776-3p, hsa-miR-6776-5p,
hsa-miR-6777-3p, hsa-miR-6777-5p, hsa-miR-6778-3p, hsa-miR-6778-5p, hsa-miR-6779-3p, hsa-miR-6779-5p, hsa-miR-6780a-3p, hsa-miR-6780a-5p, hsa-miR-6780b-5p, hsa-miR-6781-5p, hsa-miR-6782-5p, hsa-miR-6783-3p, hsa-miR-6783-5p, hsa-miR-6784-3p, hsa-miR-6784-5p, hsa-miR-6785-5p, hsa-miR-6786-3p, hsa-miR-6787-3p, hsa-miR-6787-5p, hsa-miR-6788-5p, hsa-miR-6789-5p, hsa-miR-6790-3p, hsa-miR-6790-5p, hsa-miR-6791-3p, hsa-miR-6791-5p,
hsa-miR-6792-3p, hsa-miR-6792-5p, hsa-miR-6793-3p, hsa-miR-6794-3p, hsa-miR-6794-5p, hsa-miR-6795-3p, hsa-miR-6795-5p, hsa-miR-6796-3p, hsa-miR-6797-5p, hsa-miR-6798-5p, hsa-miR-6799-3p, hsa-miR-6799-5p, hsa-miR-6800-3p, hsa-miR-6801-3p, hsa-miR-6801-5p, hsa-miR-6802-3p, hsa-miR-6803-5p, hsa-miR-6804-3p, hsa-miR-6804-5p, hsa-miR-6805-3p, hsa-miR-6805-5p, hsa-miR-6806-5p, hsa-miR-6807-3p, hsa-miR-6807-5p, hsa-miR-6808-3p,
hsa-miR-6808-5p, hsa-miR-6809-3p, hsa-miR-6809-5p, hsa-miR-6810-3p, hsa-miR-6810-5p, hsa-miR-6811-3p, hsa-miR-6811-5p, hsa-miR-6812-3p, hsa-miR-6812-5p, hsa-miR-6814-5p, hsa-miR-6815-3p, hsa-miR-6815-5p, hsa-miR-6817-3p, hsa-miR-6818-3p, hsa-miR-6818-5p, hsa-miR-6819-3p, hsa-miR-6819-5p, hsa-miR-6821-3p, hsa-miR-6824-5p, hsa-miR-6825-5p, hsa-miR-6826-3p, hsa-miR-6826-5p, hsa-miR-6827-3p, hsa-miR-6827-5p, hsa-miR-6828-5p,
hsa-miR-6829-3p, hsa-miR-6829-5p, hsa-miR-6830-3p, hsa-miR-6831-5p, hsa-miR-6832-3p, hsa-miR-6832-5p, hsa-miR-6834-5p, hsa-miR-6835-3p, hsa-miR-6835-5p, hsa-miR-6836-3p, hsa-miR-6837-5p, hsa-miR-6838-5p, hsa-miR-6839-5p, hsa-miR-6840-3p, hsa-miR-6841-5p, hsa-miR-6842-3p, hsa-miR-6842-5p, hsa-miR-6843-3p, hsa-miR-6844, hsa-miR-6845-3p, hsa-miR-6845-5p, hsa-miR-6846-3p, hsa-miR-6846-5p, hsa-miR-6847-3p, hsa-miR-6847-5p,
hsa-miR-6848-3p, hsa-miR-6848-5p, hsa-miR-6849-3p, hsa-miR-6851-3p, hsa-miR-6851-5p, hsa-miR-6852-3p, hsa-miR-6852-5p, hsa-miR-6855-3p, hsa-miR-6855-5p, hsa-miR-6856-3p, hsa-miR-6856-5p, hsa-miR-6857-3p, hsa-miR-6857-5p, hsa-miR-6858-3p, hsa-miR-6858-5p, hsa-miR-6859-3p, hsa-miR-6859-5p, hsa-miR-6860, hsa-miR-6862-3p, hsa-miR-6864-3p, hsa-miR-6864-5p, hsa-miR-6865-3p, hsa-miR-6865-5p, hsa-miR-6866-5p, hsa-miR-6867-5p,
hsa-miR-6868-3p, hsa-miR-6868-5p, hsa-miR-6870-3p, hsa-miR-6870-5p, hsa-miR-6871-3p, hsa-miR-6871-5p, hsa-miR-6872-3p, hsa-miR-6873-3p, hsa-miR-6873-5p, hsa-miR-6875-3p, hsa-miR-6875-5p, hsa-miR-6876-5p, hsa-miR-6877-3p, hsa-miR-6878-3p, hsa-miR-6878-5p, hsa-miR-6879-3p, hsa-miR-6879-5p, hsa-miR-6880-3p, hsa-miR-6880-5p, hsa-miR-6881-3p, hsa-miR-6881-5p, hsa-miR-6882-3p, hsa-miR-6883-5p, hsa-miR-6884-5p, hsa-miR-6885-3p,
hsa-miR-6886-3p, hsa-miR-6887-3p, hsa-miR-6887-5p, hsa-miR-6888-3p, hsa-miR-6889-5p, hsa-miR-6890-3p, hsa-miR-6890-5p, hsa-miR-6891-3p, hsa-miR-6891-5p, hsa-miR-6892-3p, hsa-miR-6893-3p, hsa-miR-6893-5p, hsa-miR-6894-5p, hsa-miR-6895-3p, hsa-miR-7-1-3p, hsa-miR-7-2-3p, hsa-miR-7-5p, hsa-miR-708-3p, hsa-miR-708-5p, hsa-miR-7106-3p, hsa-miR-7106-5p, hsa-miR-7107-5p, hsa-miR-7108-5p, hsa-miR-7109-3p, hsa-miR-7109-5p,
hsa-miR-711, hsa-miR-7110-3p, hsa-miR-7110-5p, hsa-miR-7111-3p, hsa-miR-7111-5p, hsa-miR-7112-5p, hsa-miR-7113-3p, hsa-miR-7113-5p, hsa-miR-7150, hsa-miR-7151-3p, hsa-miR-7151-5p, hsa-miR-7152-3p, hsa-miR-7152-5p, hsa-miR-7155-5p, hsa-miR-7156-3p, hsa-miR-7157-5p, hsa-miR-7158-3p, hsa-miR-7159-5p, hsa-miR-7160-3p, hsa-miR-7160-5p, hsa-miR-7161-5p, hsa-miR-7162-3p, hsa-miR-7162-5p, hsa-miR-744-3p, hsa-miR-744-5p,
hsa-miR-7515, hsa-miR-758-3p, hsa-miR-759, hsa-miR-761, hsa-miR-764, hsa-miR-765, hsa-miR-766-3p, hsa-miR-766-5p, hsa-miR-767-5p, hsa-miR-769-3p, hsa-miR-769-5p, hsa-miR-770-5p, hsa-miR-7703, hsa-miR-7704, hsa-miR-7705, hsa-miR-7843-3p, hsa-miR-7843-5p, hsa-miR-7845-5p, hsa-miR-7847-3p, hsa-miR-7849-3p, hsa-miR-7850-5p, hsa-miR-7851-3p, hsa-miR-7852-3p, hsa-miR-7853-5p, hsa-miR-7855-5p,
hsa-miR-7856-5p, hsa-miR-7973, hsa-miR-7974, hsa-miR-7977, hsa-miR-7978, hsa-miR-802, hsa-miR-8052, hsa-miR-8053, hsa-miR-8055, hsa-miR-8057, hsa-miR-8060, hsa-miR-8061, hsa-miR-8062, hsa-miR-8063, hsa-miR-8066, hsa-miR-8068, hsa-miR-8069, hsa-miR-8073, hsa-miR-8074, hsa-miR-8079, hsa-miR-8082, hsa-miR-8083, hsa-miR-8085, hsa-miR-8086, hsa-miR-8089,
hsa-miR-8485, hsa-miR-873-3p, hsa-miR-873-5p, hsa-miR-875-3p, hsa-miR-876-5p, hsa-miR-877-3p, hsa-miR-877-5p, hsa-miR-885-5p, hsa-miR-887-5p, hsa-miR-889-3p, hsa-miR-890, hsa-miR-891a-3p, hsa-miR-891b, hsa-miR-892a, hsa-miR-892b, hsa-miR-892c-3p, hsa-miR-892c-5p, hsa-miR-9-3p, hsa-miR-9-5p, hsa-miR-920, hsa-miR-922, hsa-miR-924, hsa-miR-92a-1-5p, hsa-miR-92a-2-5p, hsa-miR-92a-3p,
hsa-miR-92b-3p, hsa-miR-93-3p, hsa-miR-93-5p, hsa-miR-939-3p, hsa-miR-939-5p, hsa-miR-940, hsa-miR-942-3p, hsa-miR-942-5p, hsa-miR-95-5p, hsa-miR-9500, hsa-miR-96-5p, hsa-miR-98-3p, hsa-miR-98-5p, hsa-miR-99a-5p, hsa-miR-99b-3p, hsa-miR-99b-5p

microRNA set: molecular adaptor activity (GO:0060090)
